Exhausted CD8+ T cell, Gall bladder, Gallbladder carcinoma
Homo sapiens, CellMarker 2.0

Cell Ontology: CL:0000625
Papers: Single-cell RNA-sequencing atlas reveals an MDK-dependent immunosuppressive environment in ErbB pathway-mutated gallbladder cancer. Journal of hepatology 2021 (PMID 34171432)
Tissue: Gall bladder
Condition: Gallbladder carcinoma

Marker genes (3):
- LAG3 (lymphocyte activating 3): experiment (PMID 34171432)
- CTLA4 (cytotoxic T-lymphocyte associated protein 4): experiment (PMID 34171432)
- PDCD1 (programmed cell death 1): experiment (PMID 34171432)
